GO term: biotin import across plasma membrane
Species: Homo sapiens
Database: Gene Ontology annotations
Description: The directed movement of biotin from outside of a cell, across the plasma membrane and into the cytosol.
Identifier: GO:1905135
Synonyms: biotin import into cell
Parent terms: is a biotin transport; is a vitamin transmembrane transport; is a import across plasma membrane; is a carboxylic acid transmembrane transport
Aspect: biological process
Evidence codes: IDA direct assay; IMP mutant phenotype

Genes annotated directly (2):
- SLC27A1 (solute carrier family 27 member 1): involved in, IDA PMID:28035674
- SLC5A6 (solute carrier family 5 member 6): involved in, IMP PMID:15561972; IDA PMID:21570947; IDA PMID:22015582; IMP (has target start location external side of plasma membrane; has target end location cytoplasmic side of plasma membrane; part of transport across blood-brain barrier) PMID:25809983
